# positive regulation of proteolysis

Organism: Escherichia coli K-12
Source: Gene Ontology annotations
Aspect: biological process
Evidence codes: EXP inferred from experiment; IDA direct assay; IEA electronic annotation

Any process that activates or increases the frequency, rate or extent of the hydrolysis of a peptide bond or bonds within a protein.

Genes annotated directly (1):
- rssB (regulator of RpoS): acts upstream of or within, IDA PMID:11238382; EXP PMID:9495753 | involved in, IEA

Identifier: GO:0045862
Synonyms: positive regulation of peptidolysis; up regulation of proteolysis; up-regulation of proteolysis; upregulation of proteolysis
Parent terms: is a regulation of proteolysis; is a positive regulation of protein metabolic process
Regulates: positively regulates proteolysis
